resistance to chemicals: decreased (B 581)
Saccharomyces cerevisiae S288C, Saccharomyces Genome Database phenotype annotations

Parent terms: is a resistance to chemicals: decreased

Genes whose perturbation gives this phenotype (64):
- ACE2 (DNA-binding transcription factor ACE2): null, systematic mutation set PMID:23915247
- AGE2 (GTPase-activating protein AGE2): null, systematic mutation set PMID:23915247
- BIT2 (Bit2p): null, systematic mutation set PMID:23915247
- BUG1 (Bug1p): null, systematic mutation set PMID:23915247
- CDC26 (anaphase promoting complex subunit CDC26): null, systematic mutation set PMID:23915247
- CLA4 (serine/threonine protein kinase CLA4): null, systematic mutation set PMID:23915247
- CNE1 (calnexin): null, systematic mutation set PMID:23915247
- COA1 (Coa1p): null, systematic mutation set PMID:23915247
- COX12 (cytochrome c oxidase subunit VIb): null, systematic mutation set PMID:23915247
- CTF19 (Ctf19p): null, systematic mutation set PMID:23915247
- ELO3 (fatty acid elongase ELO3): null, systematic mutation set PMID:23915247
- ERG6 (sterol 24-C-methyltransferase): null, systematic mutation set PMID:23915247
- FAR3 (Far3p): null, systematic mutation set PMID:23915247
- FHN1 (Fhn1p): null, systematic mutation set PMID:23915247
- FKS1 (1,3-beta-D-glucan synthase): null, systematic mutation set PMID:23915247
- FPS1 (Fps1p): null, systematic mutation set PMID:23915247
- GAL11 (Gal11p): null, systematic mutation set PMID:23915247
- GRX4 (monothiol glutaredoxin GRX4): null, systematic mutation set PMID:23915247
- GUP1 (O-acyltransferase): null, systematic mutation set PMID:23915247
- HRT3 (SCF ubiquitin ligase complex subunit HRT3): null, systematic mutation set PMID:23915247
- IBA57 (Iba57p): null, systematic mutation set PMID:23915247
- LGE1 (Lge1p): null, systematic mutation set PMID:23915247
- LRO1 (phospholipid:diacylglycerol acyltransferase): null, systematic mutation set PMID:23915247
- LUG1 (Lug1p): null, systematic mutation set PMID:23915247
- MAC1 (Mac1p): null, systematic mutation set PMID:23915247
- MAN2 (putative mannitol dehydrogenase): null, systematic mutation set PMID:23915247
- MDH2 (malate dehydrogenase MDH2): null, systematic mutation set PMID:23915247
- MF(ALPHA)2 (Mf(Alpha)2p): null, systematic mutation set PMID:23915247
- MTQ2 (S-adenosylmethionine-dependent methyltransferase): null, systematic mutation set PMID:23915247
- MYO5 (myosin 5): null, systematic mutation set PMID:23915247
- OMS1 (putative RNA methyltransferase): null, systematic mutation set PMID:23915247
- PDR10 (ATP-binding cassette multidrug transporter PDR10): null, systematic mutation set PMID:23915247
- PHD1 (Phd1p): null, systematic mutation set PMID:23915247
- PMR1 (Ca(2+)/Mn(2+)-transporting P-type ATPase PMR1): null, systematic mutation set PMID:23915247
- PRD1 (metalloendopeptidase): null, systematic mutation set PMID:23915247
- RAV1 (Rav1p): null, systematic mutation set PMID:23915247
- RPL43A (60S ribosomal protein eL43 RPL43A): null, systematic mutation set PMID:23915247
- RPN4 (stress-regulated transcription factor RPN4): null, systematic mutation set PMID:23915247
- RPS7A (40S ribosomal protein eS7 RPS7A): null, systematic mutation set PMID:23915247
- RSC2 (Rsc2p): null, systematic mutation set PMID:23915247
- RVS161 (amphiphysin-like protein RVS161): null, systematic mutation set PMID:23915247
- SIP5 (Sip5p): null, systematic mutation set PMID:23915247
- SKM1 (putative serine/threonine protein kinase SKM1): null, systematic mutation set PMID:23915247
- SLA1 (cytoskeletal protein-binding protein SLA1): null, systematic mutation set PMID:23915247
- SPT3 (transcriptional regulator SPT3): null, systematic mutation set PMID:23915247
- SRL4 (Srl4p): null, systematic mutation set PMID:23915247
- SST2 (GTPase-activating protein SST2): null, systematic mutation set PMID:23915247
- SYH1 (Syh1p): null, systematic mutation set PMID:23915247
- THI6 (bifunctional hydroxyethylthiazole kinase/thiamine-phosphate diphosphorylase): null, systematic mutation set PMID:23915247
- TRM11 (tRNA (guanine-N2-)-methyltransferase): null, systematic mutation set PMID:23915247
- UBA4 (Uba4p): null, systematic mutation set PMID:23915247
- UME6 (DNA-binding transcriptional regulator UME6): null, systematic mutation set PMID:23915247
- VBA1 (Vba1p): null, systematic mutation set PMID:23915247
- VMA1 (H(+)-transporting V1 sector ATPase subunit A): null, systematic mutation set PMID:23915247
- VMA8 (H(+)-transporting V1 sector ATPase subunit D): null, systematic mutation set PMID:23915247
- YAF9 (YEATS domain-containing protein YAF9): null, systematic mutation set PMID:23915247
- YDR248C (gluconokinase): null, systematic mutation set PMID:23915247
- YHR139C-A (uncharacterized protein): null, systematic mutation set PMID:23915247
- YJL120W: null, systematic mutation set PMID:23915247
- YOL118C (uncharacterized protein): null, systematic mutation set PMID:23915247
- YPL062W (uncharacterized protein): null, systematic mutation set PMID:23915247
- YPL150W (non-specific serine/threonine protein kinase): null, systematic mutation set PMID:23915247
- YPQ1 (cationic amino acid transporter): null, systematic mutation set PMID:23915247
- ZAP1 (Zap1p): null, systematic mutation set PMID:23915247
